Organism: Sus scrofa
Source: Gene Ontology annotations
Aspect: molecular function
Evidence codes: EXP inferred from experiment; IBA biological aspect of ancestor; IDA direct assay; IEA electronic annotation

Genes annotated directly (2):
- COASY (Coenzyme A synthase): enables, IDA PMID:11994049; EXP PMID:6312972; IEA
- DCAKD: enables, IEA; IBA

GO term: dephospho-CoA kinase activity
Catalysis of the reaction: 3'-dephospho-CoA + ATP = ADP + CoA + 2 H+.
Identifier: GO:0004140
Parent terms: is a kinase activity; is a phosphotransferase activity, alcohol group as acceptor
